# immunodeficiency 36

Organism: Drosophila melanogaster
Source: Alliance of Genome Resources disease annotations
Evidence codes: IEA electronic annotation

A combined T cell and B cell immunodeficiency characterized by infantile or childhood onset of recurrent bacterial respiratory tract infections, lymphoproliferation, variable antibody deficiency (sometimes with hyper IgM), chronic viral infection (EBV, CMV), and autoimmunity that has material basis in heterozygous mutation in the PIK3R1 gene on chromosome 5q13.

Associated genes (1):
- Pi3K21B (Pi3K21B): implicated via orthology, IEA based on PIK3R1 (Hsa)

Identifier: DOID:0111949
Synonyms: activated phosphoinositide 3-kinase delta syndrome 2; activated PI3K-delta syndrome 2; APDS2; IMD36; immunodeficiency-36 with lymphoproliferation
Parent terms: is a autosomal dominant disease; is a combined T cell and B cell immunodeficiency
